Organism: Homo sapiens
Source: ChEA3 tissue library, all tissues
Content: genes co-expressed with the factor in samples of this tissue

Co-expressed genes (300):
CBX3P4 AC007389.1 RP11-2C24.5 SIRPAP1 ATG9B PIWIL1 RPL5 RP11-529A4.4 RP11-343C2.9 ISL1 HSPE1P27 KHDC1L FOXR1 MRPL58 HOXB2 YTHDF3 DPRX ZNF512 ARGFX ZNF792 ZBED1 RPS7P3 POLDIP2 HDGFL1 LYSMD2
AP003419.11 RITA1 CBFA2T3 RP11-5A19.5 MRPS31P5 FAM201B RP11-508N22.9 DUXA TMEM39B SPTLC1P1 SLC25A38 OR2C3 RP11-88I21.1 HDHD5 CHTOP TTC9C RP11-403B2.10 ZBTB45 THA1P TSSC4 RTN3 AC010547.9 ATG101 RPUSD2 RP11-265D19.6
EIF2B5 ENPP7P4 CCDC86 POMGNT2 ZNF280A EMC6 TTLL1 MIX23P5 RCL1 RPP25 UBE2I MRPL9 RP11-262H14.11 MIMS3P PRAMEF19 PRAMEF18 CTB-50E14.5 C3orf80 BYSL FAM151A DDX31 TFAP2E ANKMY2 CCDC192 PPP5C
SPIC PDCD2L AC005488.11 TSC22D1 RPS10 CCDC97 VPS11 RPS3AP29 OVCA2 DDX28 RP11-266K4.1 RP11-1223D19.2 MACROH2A2 PARP16 FADD GTF3C5 RAF1 ZSCAN26 PPP2CA MRPL16 UQCRFS1 TMEM221 SMURF2P1 RP11-757C15.4 NOB1
RP4-673D20.3 FAM231D ZSCAN2 ZNF689 PPP1R2 JPT1 SCAMP1 AC131097.4 SUMO3 SLC5A4 CDKN2AIP AK8 RAE1 SNAPC2 CGB2 SMARCB1 INTS5 REC8 ZNF550 TRPC2 PRCC RP11-56H16.1 CCAR2 RP11-350O14.18 HDAC1
HOXA10 KTI12 RNF2P1 RP11-293A21.2 NDUFS2 DHPS GCSAML TMEM115 CEP170P1 ATXN7L3B SLC7A6OS NBPF1 IGHVII-44-2 RP11-382B18.5 MRPS31P4 RP11-213G2.1 MAF1 SMG8 CCDC106 RP11-211N8.3 PSME3 HHEX CHLSN NUDC DUSP14
NFKBIL1 RP11-123K3.4 MAGED1 SPATC1L RP11-311P8.2 CH17-472G23.1 PGBD4P3 USP30 TBCC BIK DPH2 ZNF416 ZFYVE1 RPUSD1 AC027682.1 RPS16P9 C1QBP ZNF723 ASIC3 GRHL1 AC108448.2 ERGIC3 STRIP1 STRADB OR4G3P
ERVK3-1 RTL8A OGFOD2 MUL1 ZNF319 FRAT2 AC004129.9 DLX1 LUZP6 SGTA SPNS1 SCCPDH TRO SLC3A2 RP4-682E18.1 MRPS2 RPL18 ARF4P2 KLHL11 RALGPS1 PCDHB2 PLA2G15 PRAMEF20 RPS3AP30 RP11-17M15.2
HNRNPC XX-FW81066F1.2 CTD-2547E10.6 LYL1 FKBP4 FXYD6 SNX17 RP11-495P10.10 ZNF407 CLPP RP11-141C7.5 ZNF581 DCAF15 INVS ZNF668 NT5C3B ZNF184 RAB6D EIF1 GAD1 SCX RP11-403I13.9 SLC16A8 ITFG1 MRPL12
SMIM10 RCC1L OR7E22P ILKAP RPL29 RP11-91K8.4 UBE2E3 TCP1 USP10 RNF8 EIF4A3 RP11-204M4.2 RP5-937E21.8 ULK3 TMEM234 RNF113A TOR1B TMED1 COASY THOC6 SF3B5 ZBTB45P1 MANBAL ATE1OSP CCT4
FAM32A TSPAN3 TRPC4AP RP11-111F5.5 AF011889.5 HAUS4 PUF60 RNF185 FO538757.1 DLX2 PSMG1 MAP1S RIOX1 SSBP2 PSMD8 RP11-335G20.7 SEPHS2 AGGF1P3 VPS16 AC007326.1 DPP3 RP11-15K19.2 GATA2 SOX15 MRFAP1L1
TUFM RCN1P2 DLX5 NOC4L BMS1P3 ASCL1 ACTR1A ZNHIT2 PDCL3 NIPSNAP1 RP4-535B20.2 GPR146 ATF7IP CTBP2P6 XRCC6 KHDC1P1 BCKDK EMG1 UBIAD1 GRWD1 PPP2R1A MRPL37 ATP6AP1 CTD-3105H18.5 BORCS6

Transcription factor: ZNF174 (zinc finger protein 174)
